# proprioception

Organism: Danio rerio
Source: ZFIN single-gene phenotypes, by affected structure or process
Aspect: biological process

The series of events by which an organism senses the position, location, orientation, and movement of the body and its parts. Proprioception is mediated by proprioceptors, sensory nerve terminals found in muscles, tendons, and joint capsules, which give information concerning movements and position of the body. The receptors in the labyrinth are sometimes also considered proprioceptors.

Genes whose perturbation gives this phenotype (1):
- otog (otogelin): (disrupted) otog<vo66/vo66> ZDB-PUB-201002-76

Further genes annotated to more specific terms (1):
synj1

Identifier: GO:0019230
Parent terms: is a sensory perception; part of neuromuscular process controlling posture
Child terms with annotated genes: proprioception involved in equilibrioception (1)
